response to alkaloid (GO:0043279)
Danio rerio, FishEnrichr library GO Biological Process 2018

Set type: genes annotated to a Gene Ontology biological process

Genes (18):
chrna1, chrna2a, chrna3, chrna4b, chrna5, chrna6, chrna7a, chrnb1, chrnb1l, chrnb2, chrnb3a, chrnb3b, chrnb4, chrnb5a, chrnb5b, chrnd, chrne, chrng
